Transcription factor: GTF2IRD1 (GTF2I repeat domain containing 1)
Species: Homo sapiens
Database: ChEA3 tissue library, lymphatic
Content: genes co-expressed with the factor in samples of this tissue

Co-expressed genes (300):
BAIAP2L1, GPT2, YIPF2, MST1L, MYH14, NFIC, NGEF, ASPHD1, UPP2, ADSS1, LYPD1, RP11-400G3.5, NRBP2, KAAG1, PDE1C, RAB17, GCKR, ETFB, CTH, MUC13, RTKN, FOXA2, PNKD, DACT2, CLBA1,
FAM20C, NOL3, GHRHR, RIDA, GRB14, PLIN5, GS1-21A4.2, RP5-966M1.6, SALL1, KRT7, APOC2, CA5A, CAMSAP3, NAGS, REEP6, PGBD5, TCEA3, GUCA2B, TACC2, AC007325.2, PRODH, TGFBR3L, RAP1GAP, TMEM184A, SERINC2,
ASL, CHCHD10, SHROOM1, SLC12A7, SLC67A1-AS, SDS, HGD, PPARGC1A, RAB26, VAX2, RHOD, ASS1, AGPAT2, GOLT1A, TMEM238, LTBR, HPN, OR10J6P, TLE6, FN3K, SPIRE2, PCK1, LRRC8E, POR, MOCOS,
SLC17A9, PRKACA, GREM2, CTB-50L17.14, SULT4A1, FA2H, SDCBP2, CTB-96E2.2, MOGAT1, CDA, CYP2C18, DIP2C-AS1, KNDC1, MMP15, HOGA1, FOXQ1, FNDC4, C4BPB, PAEP, MLXIPL, CFAP263, ITIH4, DGCR6, PCBD1, PXMP2,
ANKRD9, ECHDC2, TMEM92, OAT, ARSL, SLC6A8, MLPH, GRAMD4, DNAJC22, CHST8, DNER, ZNF579, BDKRB1, GOT1, FBXL21P, ECI1, C8G, STARD10, USH1C, INHA, ANGPTL4, MST1, DOK4, AVPI1, SLC13A5,
SYT7, ESRP2, MFSD2A, EPS8L2, ATP2B2, ABCC6P1, CHRD, TAT, DEFB1, SS18L1, AS3MT, LAD1, ATP5F1D, SYBU, SSC4D, AGT, HAL, RP11-248B24.5, ABCC6, SLC16A14, SLC7A2, ASPG, GPT, DCDC2, MRPL42P4,
SLC33A2, DECR2, PAK4, ALDH7A1, WDR13, ATOH7, TRIM31, TAFA5, LDHD, TRMT112P4, MCRIP2, MTND4P19, CYP4F12, C5AR2, RTL8C, NR2F6, RASD1, KDELR2, ATP1B1, SDSL, HNF1A, CEBPB, COX5BP2, MT1P1, SNORC,
NRTN, PLPPR1, PCSK9, HSF4, BAAT, CRCP, CYP2C8, CYP21A2, LONP1, APOC1, CMBL, ABCC2, SPR, HSD17B2, STAP2, RP11-350E12.4, DUSP23, AC005077.14, ONECUT2, SCAMP4, RP11-959F10.6, CREB3L1, LCN12, PIERCE1, CDC42EP1,
NHSL3, CYP4F3, ACMSD, ACNATP, KIFC3, GABRD, DHODH, ASGR1, MPST, SHC2, CYP3A5, MRPL41, TESC, CYP2C9, CAMK2N2, MGST1, SDC1, PLEKHH1, ERICH5, APOC4-APOC2, PEPD, SLC25A10, CEP170B, RBP1, SLC27A4,
ZDHHC11, PRLH, HSPB6, SACK1H, SLC47A1P1, LCAT, CDIPT, PRDX6, ERFE, HSD17B3, STEAP3, SULT2A1, BX842568.1, MSRB1, SLC25A18, CA9, MASP2, CRB3, APCS, EFNA1, CLDN1, SEZ6L2, PLEKHA6, PLXNB1, SLC13A3,
APOC4, MYRF, ALPK3, UBALD1, RP11-132A1.6, RP11-736N17.9, KLHDC7A, NECAB3, SLC67A1, ASGR2, ORM2, CCNO, PKD1L2, VWA1, SCTR, CTD-2108O9.4, DUSP9, PAH, MTCO1P39, LHX3, GGCX, F10, ZNF703, CCDC9B, CATIP,
CPS1, C3P1, ECHS1, ITIH3, FBXO17, AGXT, DNM1, FAM174C, ACSM2B, ALDH1L1, DRC4, ZNF503, GNPTG, IGFBP1, SLC2A9, IQCE, MAPT, RIPPLY1, GJB1, CPLX1, RTL8A, HKDC1, BAIAP2L2, GK, MAFK
